Compound: SGX-523
Species: Homo sapiens
Database: Probes & Drugs

Targets (11):
- DYRK1A (dual specificity tyrosine phosphorylation regulated kinase 1A): biochemical pActivity 6.11
- MAP3K19 (mitogen-activated protein kinase kinase kinase 19): biochemical pActivity 5.19
- NQO2 (N-ribosyldihydronicotinamide:quinone dehydrogenase 2): biochemical pActivity 6.91
- PDE3A (phosphodiesterase 3A): biochemical pActivity 5.52
- MAPK10 (mitogen-activated protein kinase 10): biochemical pActivity 5.72
- DYRK1B (dual specificity tyrosine phosphorylation regulated kinase 1B): biochemical pActivity 5.75
- PIP4K2C (phosphatidylinositol-5-phosphate 4-kinase type 2 gamma): biochemical pActivity 5.48
- MET (MET proto-oncogene, receptor tyrosine kinase): inhibitor; biochemical pActivity 9.06; cellular pActivity 5.01; drug target
- PDE3B (phosphodiesterase 3B): biochemical pActivity 5.52
- MAPK8 (mitogen-activated protein kinase 8): biochemical pActivity 5.38
- ABL1 (ABL proto-oncogene 1, non-receptor tyrosine kinase): biochemical pActivity 5.47
